microRNA set: mismatched DNA binding
Species: Homo sapiens
Database: miEAA, miRPathDB GO Molecular function mature

microRNAs (1):
hsa-miR-155-5p
